Curated Gene Ontology annotations of one organism (part 2 of 2)
Evidence codes: IC inferred by curator; IDA direct assay; IEP expression pattern; IGI genetic interaction; IMP mutant phenotype; IPI physical interaction; ISM sequence model; ISS sequence or structural similarity; ND no data; TAS traceable author statement

spermatogenesis (biological process, GO:0007283)
- mael: involved in, ISS

synaptic vesicle endocytosis (biological process, GO:0048488)
- flower: involved in, ISS

tRNA splicing, via endonucleolytic cleavage and ligation (biological process, GO:0006388)
- cbc (Protein CLP1 homolog): involved in, ISS

tRNA thio-modification (biological process, GO:0034227)
- GD21754 (Cytoplasmic tRNA 2-thiolation protein 2): involved in, ISS

tRNA wobble uridine modification (biological process, GO:0002098)
- GD21754: involved in, ISS

telomere capping (biological process, GO:0016233)
- cav (Telomere-binding protein cav): involved in, ISS

trehalose transport (biological process, GO:0015771)
- Tret1-2 (Facilitated trehalose transporter Tret1-2 homolog): NOT involved in, ISS
- Tret1-1 (Facilitated trehalose transporter Tret1-1): involved in, ISS

vitelline membrane formation involved in chorion-containing eggshell formation (biological process, GO:0007305)
- Vm32E (Vitelline membrane protein Vm32E): involved in, ISS

14-3-3 protein binding (molecular function, GO:0071889)
- plexA: enables, IPI with FB:FBgn0020238 PMID:22500634

2-oxoglutarate-dependent dioxygenase activity (molecular function, GO:0016706)
- GD16684: enables, ISS

3',2'-cyclic GMP-AMP synthase activity (molecular function, GO:0140700)
- GD11141: enables, ISS

3',5'-cyclic-GMP phosphodiesterase activity (molecular function, GO:0047555)
- Pde6: enables, ISS

3'-5' exonuclease activity (molecular function, GO:0008408)
- WRNexo: enables, ISS

3,4-dihydroxyphenylacetaldehyde synthase activity (molecular function, GO:0106425)
- amd: enables, ISS

5'-3' DNA helicase activity (molecular function, GO:0043139)
- Dsim\GD22331: enables, ISS

5-hydroxy-L-tryptophan decarboxylase activity (molecular function, GO:0036467)
- Ddc (Aromatic-L-amino-acid decarboxylase): enables, ISS

AMPylase activity (molecular function, GO:0070733)
- GD23409: enables, ISS

ATP hydrolysis activity (molecular function, GO:0016887)
- Act88F (Actin, indirect flight muscle): enables, ISS

D-amino acid transmembrane transporter activity (molecular function, GO:0042943)
- NAAT1: enables, ISS

DDT-dehydrochlorinase activity (molecular function, GO:0018833)
- GstD1 (Glutathione S-transferase 1-1): enables, IDA PMID:20417639

DNA binding (molecular function, GO:0003677)
- kay: enables, ISS
- His4: enables, ISS PMID:11922104
- Ubx: enables, ISS
- Su(H): enables, ISS

DNA-binding transcription factor activity (molecular function, GO:0003700)
- Dsim\GD18943: enables, ISS

GPI anchor binding (molecular function, GO:0034235)
- qvr: enables, ISS

GTPase activator activity (molecular function, GO:0005096)
- plexA: enables, IDA PMID:22500634

GTPase activity (molecular function, GO:0003924)
- mEFG1: enables, ISS
- fzo: enables, ISS; enables, ISS PMID:10823947
- Ras85D (Ras-like protein 1): enables, ISS

L-dopa decarboxylase activity (molecular function, GO:0036468)
- Ddc: enables, ISS

L-tryptophan 2,3-dioxygenase activity (molecular function, GO:0004833)
- v: enables, ISS

N4-(beta-N-acetylglucosaminyl)-L-asparaginase activity (molecular function, GO:0003948)
- GD10667: enables, ISS

Wnt-protein binding (molecular function, GO:0017147)
- wls: enables, ISS

alpha-amylase activity (molecular function, GO:0004556)
- Amyrel (Alpha-amylase-related protein): enables, ISS

amino acid:sodium symporter activity (molecular function, GO:0005283)
- NAAT1: enables, ISS

cell adhesion molecule binding (molecular function, GO:0050839)
- otk: enables, ISS

cholesterol-protein transferase activity (molecular function, GO:0140853)
- hh: enables, ISS

chromatin binding (molecular function, GO:0003682)
- caly: enables, ISS

chromatin insulator sequence binding (molecular function, GO:0043035)
- e(y)2: enables, ISS

cysteine-type deubiquitinase activity (molecular function, GO:0004843)
- caly: enables, ISS
- Usp36: enables, ISS

cytochrome-c oxidase activity (molecular function, GO:0004129)
- mt:CoI (Cytochrome c oxidase subunit 1): enables, ISS
- mt:CoIII (Cytochrome c oxidase subunit 3): enables, ISS
- mt:CoII (Cytochrome c oxidase subunit 2): enables, ISS

double-stranded RNA binding (molecular function, GO:0003725)
- GD11141: enables, IDA PMID:34261127

endopeptidase activity (molecular function, GO:0004175)
- hh: enables, ISS

glucose-6-phosphate dehydrogenase activity (molecular function, GO:0004345)
- Zw: enables, ISS

glutamate-gated receptor activity (molecular function, GO:0004970)
- Nmdar1: enables, ISS

heme binding (molecular function, GO:0020037)
- v: enables, ISS

heparin binding (molecular function, GO:0008201)
- plexA: enables, IDA PMID:23028146
- iHog: enables, ISS

histone H3K36 demethylase activity (molecular function, GO:0051864)
- GD16684: enables, ISS

histone H3K4me/H3K4me2/H3K4me3 demethylase activity (molecular function, GO:0034647)
- GD16684: enables, ISS

histone H3R17 methyltransferase activity (molecular function, GO:0035642)
- Art4: enables, ISS

histone H3R2 methyltransferase activity (molecular function, GO:0070611)
- Art4: enables, ISS

histone H3R26 methyltransferase activity (molecular function, GO:0140903)
- Art4: enables, ISS

imaginal disc growth factor receptor binding (molecular function, GO:0008084)
- Idgf3: enables, ISS
- Idgf1: enables, ISS

iron ion binding (molecular function, GO:0005506)
- GD16684: enables, ISS

iron-sulfur cluster binding (molecular function, GO:0051536)
- Nubp1: enables, ISS

methylthioribulose 1-phosphate dehydratase activity (molecular function, GO:0046570)
- GD17142 (Probable methylthioribulose-1-phosphate dehydratase): enables, ISS

microtubule binding (molecular function, GO:0008017)
- spas: enables, ISS
- hook: enables, ISS
- Jupiter: enables, ISS

microtubule severing ATPase activity (molecular function, GO:0008568)
- spas: enables, ISS

molecular_function (molecular function, GO:0003674)
- GD24576: enables, ND
- GD16138: enables, ND
- anon-73B1: enables, ND
- cue (Protein cueball): enables, ND
- GD25298: enables, ND
- GD15490: enables, ND
- cbx: enables, ND
- GD25160: enables, ND
- GD18783: enables, ND

molybdopterin synthase activity (molecular function, GO:0030366)
- Mocs2B: contributes to, ISS

neuropeptide hormone activity (molecular function, GO:0005184)
- Crz: enables, ISS

neurotransmitter receptor activity (molecular function, GO:0030594)
- Rdl: enables, ISS

neutral L-amino acid transmembrane transporter activity (molecular function, GO:0015175)
- NAAT1: enables, ISS

nutrient reservoir activity (molecular function, GO:0045735)
- Fbp2 (Fat body protein 2): enables, ISS

protein binding (molecular function, GO:0005515)
- plexA: enables, IPI with FB:FBgn0011260 PMID:16672342

protein homodimerization activity (molecular function, GO:0042803)
- iHog: enables, ISS

protein kinase activity (molecular function, GO:0004672)
- otk: enables, ISS

protein serine kinase activity (molecular function, GO:0106310)
- GD17699 (Serine/threonine-protein kinase GD17699): enables, ISS

protein serine/threonine kinase activity (molecular function, GO:0004674)
- GD17699: enables, ISS

protein serine/threonine phosphatase activity (molecular function, GO:0004722)
- fig (Protein phosphatase PTC7 homolog fig): enables, ISS

protein-arginine omega-N asymmetric methyltransferase activity (molecular function, GO:0035242)
- Art4: enables, ISS

protein-arginine omega-N monomethyltransferase activity (molecular function, GO:0035241)
- Art4: enables, ISS

protein-arginine omega-N symmetric methyltransferase activity (molecular function, GO:0035243)
- Art7 (Protein arginine N-methyltransferase 7): enables, ISS

protein-containing complex binding (molecular function, GO:0044877)
- His2B (Histone H2B): enables, ISS (has input NuA4 histone acetyltransferase complex)

ribosome binding (molecular function, GO:0043022)
- RpS21: enables, ISS

semaphorin receptor activity (molecular function, GO:0017154)
- plexA: enables, TAS PMID:12367632

signaling receptor activity (molecular function, GO:0038023)
- otk: enables, ISS

signaling receptor complex adaptor activity (molecular function, GO:0030159)
- drk: enables, ISS

single-stranded DNA binding (molecular function, GO:0003697)
- Dsim\GD22331: enables, ISS

structural constituent of cytoskeleton (molecular function, GO:0005200)
- Jupiter: enables, ISS

structural constituent of muscle (molecular function, GO:0008307)
- Q8T6S9: enables, IDA PMID:15119962

structural constituent of vitelline membrane (molecular function, GO:0008316)
- Vm32E: enables, ISS

telomeric repeat DNA binding (molecular function, GO:0042162)
- cav: enables, ISS

transcription cis-regulatory region binding (molecular function, GO:0000976)
- mael: enables, ISS

translation elongation factor activity (molecular function, GO:0003746)
- mEFG1: enables, ISS

translation initiation factor activity (molecular function, GO:0003743)
- eIF3d2: enables, ISS
- eIF3d1: enables, ISS
- eIF3a: enables, ISS
- eIF3b: enables, ISS

translation repressor activity (molecular function, GO:0030371)
- smg: enables, ISS

trehalose transmembrane transporter activity (molecular function, GO:0015574)
- Tret1-2: NOT enables, ISS
- Tret1-1: enables, ISS

triose-phosphate isomerase activity (molecular function, GO:0004807)
- Tpi: enables, ISS

zinc ion binding (molecular function, GO:0008270)
- GD17142: enables, ISS

Golgi membrane (cellular component, GO:0000139)
- wls: located in, ISS

I band (cellular component, GO:0031674)
- Q8T6S9: located in, IDA PMID:16450058

NMDA selective glutamate receptor complex (cellular component, GO:0017146)
- Nmdar1: part of, ISS

Ndc80 complex (cellular component, GO:0031262)
- Spc25: part of, ISS; part of, ISS PMID:17333235

P granule (cellular component, GO:0043186)
- mael: located in, ISS

PR-DUB complex (cellular component, GO:0035517)
- caly: part of, ISS

PeBoW complex (cellular component, GO:0070545)
- GD22226: part of, ISS

SAGA complex (cellular component, GO:0000124)
- e(y)2: part of, ISS
- Sgf11: part of, ISS

SMC loading complex (cellular component, GO:0032116)
- GD18992: part of, ISS

Z disc (cellular component, GO:0030018)
- Q8T6S9: located in, IDA PMID:15119962

autosome (cellular component, GO:0030849)
- tef: located in, ISS

cellular_component (cellular component, GO:0005575)
- GD24576: is active in, ND
- GD16138: is active in, ND
- cue: is active in, ND
- GD25298: is active in, ND
- GD15490: is active in, ND
- cbx: is active in, ND
- GD25160: is active in, ND
- Hsp70Ba (Major heat shock 70 kDa protein Ba): is active in, ND
- GD18783: is active in, ND

chromatin (cellular component, GO:0000785)
- caly: located in, ISS
- GD18992: located in, ISS

chromosome (cellular component, GO:0005694)
- Mat89Ba: located in, ISS

chromosome, centromeric region (cellular component, GO:0000775)
- Dsim\GD11266 (BESS domain-containing protein): located in, IDA PMID:24239514
- Hmr (MADF domain-containing protein): located in, IDA PMID:24239514

condensed nuclear chromosome (cellular component, GO:0000794)
- Mat89Ba: located in, ISS

cytoplasm (cellular component, GO:0005737)
- hh: located in, ISS
- Dsim\GD18943: located in, ISS
- mael: located in, ISS
- king-tubby (Protein king tubby): located in, ISS
- smg: located in, ISS
- PrBP (Probable cGMP 3',5'-cyclic phosphodiesterase subunit delta): located in, ISS
- GD19954 (Diacylglycerol kinase eta): located in, ISS
- anon-37Cs (Protein anon-37Cs): located in, ISS
- Jupiter: located in, ISS
- Art4: located in, ISS
- asun: located in, ISS
- ref(2)P: located in, ISS
- RpS21: located in, ISS
- Su(H): located in, ISS

cytosol (cellular component, GO:0005829)
- Mocs2B: located in, ISS
- Jupiter: located in, ISS
- Nubp1: located in, ISS
- GD21754: located in, ISS
- Mocs2A: located in, ISS

endoplasmic reticulum membrane (cellular component, GO:0005789)
- Ddrgk1 (DDRGK domain-containing protein 1): located in, ISS
- GD18654 (Very long chain fatty acid elongase F): located in, ISS
- wls: located in, ISS

endosome (cellular component, GO:0005768)
- flower: located in, ISS
- hook: located in, ISS

endosome membrane (cellular component, GO:0010008)
- wls: located in, ISS

eukaryotic translation initiation factor 3 complex (cellular component, GO:0005852)
- eIF3d2: part of, ISS
- eIF3d1: part of, ISS
- eIF3a: part of, ISS
- eIF3b: part of, ISS

exon-exon junction complex (cellular component, GO:0035145)
- Pym: part of, ISS

extracellular region (cellular component, GO:0005576)
- TotC: located in, ISS
- TotF: located in, ISS
- CecB: located in, ISS PMID:2390977
- TotZ: located in, ISS
- Manf (Mesencephalic astrocyte-derived neurotrophic factor homolog): located in, ISS
- Dro: located in, ISS; located in, ISS PMID:12716986
- CecC: located in, ISS
- TotE: located in, ISS
- TotM: located in, ISS
- TotX: located in, ISS
- CecA1 (Cecropin-A1): located in, ISS PMID:2390977
- PGRP-SD: located in, ISS PMID:14738318
- SP (Sex peptide): located in, ISS
- PGRP-SB2 (Peptidoglycan-recognition protein SB2): located in, ISS PMID:14738318
- Anp: located in, ISS PMID:1899226
- TotA2: located in, ISS
- TotB: located in, ISS
- TotA1: located in, ISS
- Dsk: located in, ISS
- Crz: located in, ISS
- Vm32E: located in, ISS

heterochromatin (cellular component, GO:0000792)
- Dsim\GD11266: located in, IDA PMID:22457639

lysosome (cellular component, GO:0005764)
- GD10667: located in, ISS

membrane (cellular component, GO:0016020)
- GD23409: located in, ISS
- Pde6: located in, ISS
- iHog: located in, ISS

membrane raft (cellular component, GO:0045121)
- qvr: located in, ISS

microtubule associated complex (cellular component, GO:0005875)
- Jupiter: part of, ISS

mitochondrial envelope (cellular component, GO:0005740)
- fzo: located in, ISS PMID:10823947

mitochondrial inner membrane (cellular component, GO:0005743)
- mt:Cyt-b (Cytochrome b): located in, ISS
- mt:CoI: located in, ISS
- mt:CoIII: located in, ISS
- mt:CoII: located in, ISS

mitochondrial intermembrane space (cellular component, GO:0005758)
- HtrA2 (Serine protease HTRA2, mitochondrial): located in, ISS

mitochondrial membrane (cellular component, GO:0031966)
- HtrA2: located in, ISS

mitochondrial nucleoid (cellular component, GO:0042645)
- Dsim\GD22331: located in, ISS

mitochondrial outer membrane (cellular component, GO:0005741)
- fzo: located in, ISS
- Pgam5 (Serine/threonine-protein phosphatase Pgam5, mitochondrial): located in, ISS

mitochondrion (cellular component, GO:0005739)
- GD25982: located in, ISS
- GD10178: located in, ISS

molybdopterin synthase complex (cellular component, GO:1990140)
- Mocs2B: part of, ISS
- Mocs2A: part of, ISS

muscle myosin complex (cellular component, GO:0005859)
- Mlc1 (Myosin alkali light chain 1): part of, ISS PMID:3106119

neuromuscular junction (cellular component, GO:0031594)
- Fsn: located in, ISS
- wls: located in, ISS

nuclear pore (cellular component, GO:0005643)
- e(y)2: part of, ISS

nucleolus (cellular component, GO:0005730)
- GD22342: located in, ISS
- Usp36: located in, ISS

nucleoplasm (cellular component, GO:0005654)
- GD22342: located in, ISS
- GD18992: located in, ISS
- Ars2: located in, ISS

nucleosome (cellular component, GO:0000786)
- His4: part of, ISS PMID:11922104

nucleus (cellular component, GO:0005634)
- hh: located in, ISS
- WRNexo: located in, ISS
- ohgt (Protein cereblon): located in, ISS
- caly: located in, ISS
- Dsim\GD18943: located in, ISS
- mael: located in, ISS
- king-tubby: located in, ISS
- Brca2: located in, ISS
- tef: located in, ISS
- kay: located in, ISS
- PrBP: located in, ISS
- Jupiter: located in, ISS
- GD16684: located in, ISS
- Art4: located in, ISS
- Spc25: located in, ISS
- cav: located in, ISS
- GD18992: located in, ISS
- Ubx: located in, ISS
- asun: located in, ISS
- ref(2)P: located in, ISS
- Su(H): located in, ISS

oligosaccharyltransferase complex (cellular component, GO:0008250)
- GD10077: part of, ISS

perinuclear region of cytoplasm (cellular component, GO:0048471)
- mael: located in, ISS

plasma membrane (cellular component, GO:0005886)
- hh: located in, ISS
- NAAT1: located in, IC PMID:18718864
- Tret1-2: located in, ISS
- qvr: located in, ISS
- plexA: located in, ISM PMID:22500634
- otk: located in, ISS
- Pde6: located in, ISS
- Snmp1 (Sensory neuron membrane protein 1): located in, ISS
- drk: located in, ISS PMID:12694293
- wls: located in, ISS
- Tret1-1: located in, ISS
- Nmdar1: located in, ISS

postsynaptic density (cellular component, GO:0014069)
- Nmdar1: located in, ISS

postsynaptic membrane (cellular component, GO:0045211)
- wls: located in, ISS
- Nmdar1: located in, ISS

presynaptic membrane (cellular component, GO:0042734)
- flower: located in, ISS
- wls: located in, ISS

ribosome (cellular component, GO:0005840)
- RpS21: located in, ISS

rough endoplasmic reticulum (cellular component, GO:0005791)
- RpS21: located in, ISS

sarcomere (cellular component, GO:0030017)
- Q8T6S9: located in, IDA PMID:23154413

small-subunit processome (cellular component, GO:0032040)
- Mat89Ba: part of, ISS

synapse (cellular component, GO:0045202)
- Fsn: located in, ISS
- hook: located in, ISS

synaptic vesicle membrane (cellular component, GO:0030672)
- flower: located in, ISS
- wls: located in, ISS

tRNA-intron endonuclease complex (cellular component, GO:0000214)
- cbc: part of, ISS

telomere cap complex (cellular component, GO:0000782)
- cav: part of, ISS

Organism: Drosophila simulans
